Organism: Drosophila melanogaster
Source: FlyBase phenotype annotations (phenotypic class, or the anatomical structure affected)
Aspect: phenotypic class

Genes whose perturbation gives this phenotype (18):
- 3R-196-22 (3R-196-22): 3R-196-22<3R-196-22> (germline clone, maternal effect)
- cic (capicua): cic<1> (germline clone) PMID:11861482; cic<fet-E11> (embryonic stage, germline clone, maternal effect, recessive) PMID:11714680
- clos (closca): clos<1> (germline clone) PMID:20457146
- gl(1)145-32: gl(1)145-32<X-145-32> (germline clone, maternal effect); gl(1)145-32<X-197-36> (germline clone, maternal effect)
- gl(1)170-20 (gl(1)170-20): gl(1)170-20<X-170-20> (germline clone, maternal effect)
- gl(2R)279-37 (gl(2R)279-37): gl(2R)279-37<2R-279-37> (germline clone, maternal effect)
- ksr (kinase suppressor of ras): ksr<3R-148-40> (germline clone, maternal effect)
- lilli (lilliputian): lilli<2L-75-1> (germline clone, maternal effect); lilli<2L-193-35> (germline clone, maternal effect)
- psq (pipsqueak): psq<rum> (germline clone, maternal effect); psq<rum> (germline clone, maternal effect) PMID:15166158; psq<rum> (maternal effect) PMID:15166158
- Raf (Raf oncogene): Raf<7> (maternal effect, recessive) PMID:2516795; Raf<C2Z2> (maternal effect, recessive) PMID:2516795; Raf<X-151-18> (germline clone, maternal effect); 3 more
- Ras85D (Ras oncogene at 85D): Ras85D<3R-32-36> (germline clone, maternal effect)
- Shc (SHC-adaptor protein): Shc<111-40> (germline clone, maternal effect)
- Sos (Son of sevenless): Sos<2L-160-32> (germline clone, maternal effect); Sos<2L-374-8> (germline clone, maternal effect)
- tor (torso): tor<2R-51-6> (germline clone, maternal effect); tor<2R-70-6> (germline clone, maternal effect); tor<2R-219-37> (germline clone, maternal effect); 3 more
- trk (trunk): trk<2L-226-39> (germline clone, maternal effect); trk<2L-214-12> (germline clone, maternal effect); trk<2L-336-10> (germline clone, maternal effect); 1 more
- wol (wollknaeuel): wol<2> (germline clone, maternal effect); wol<unspecified> (germline clone, maternal effect) PMID:15166158; wol<1> (germline clone, maternal effect)
- X-63-3 (X-63-3): X-63-3<X-63-3> (germline clone, maternal effect)
- X-97-26 (X-97-26): X-97-26<X-97-26> (germline clone, maternal effect)

Phenotype: terminal phenotype
Embryonic/larval segmentation phenotype that is the complete or partial loss of terminal regions of the embryo/larva: the acron, telson and immediately adjacent segments.
Identifier: FBcv:0000734
Parent terms: is a embryonic/larval segmentation phenotype
